# LINC01248

Organism: Homo sapiens
Source: Enrichr library lncHUB lncRNA Co-Expression
Set type: genes whose expression correlates most with the named gene across public RNA-seq samples
Resource: https://amp.pharm.mssm.edu/lnchub/

Genes (100):
- AGBL5 (AGBL carboxypeptidase 5)
- ATAT1 (alpha tubulin acetyltransferase 1)
- B4GALNT4 (beta-1,4-N-acetyl-galactosaminyltransferase 4)
- C1GALT1C1L (C1GALT1 specific chaperone 1 like)
- CCDC167 (coiled-coil domain containing 167)
- CLDN6 (claudin 6)
- CTXN1 (cortexin 1)
- DBN1 (drebrin 1)
- DGUOK (deoxyguanosine kinase)
- DMWD (DM1 locus, WD repeat containing)
- DNMT3A (DNA methyltransferase 3 alpha)
- DPF1 (double PHD fingers 1)
- EHMT2 (euchromatic histone lysine methyltransferase 2)
- EMX2 (empty spiracles homeobox 2)
- ERI3 (ERI1 exoribonuclease family member 3)
- FAM171A2 (family with sequence similarity 171 member A2)
- FAM181A (family with sequence similarity 181 member A)
- FAM90A1 (family with sequence similarity 90 member A1)
- FBN3 (fibrillin 3)
- FZD2 (frizzled class receptor 2)
- GPC2 (glypican 2)
- GPR173 (G protein-coupled receptor 173)
- GPSM1 (G protein signaling modulator 1)
- HIKESHI (heat shock protein nuclear import factor hikeshi)
- IGLON5 (IgLON family member 5)
- ING4 (inhibitor of growth family member 4)
- KDM4D (lysine demethylase 4D)
- KHDC1 (KH domain containing 1)
- KLHDC3 (kelch domain containing 3)
- KRTAP4-16 (keratin associated protein 4-16)
- LHX1 (LIM homeobox 1)
- LRFN1 (leucine rich repeat and fibronectin type III domain containing 1)
- LSM2 (LSM2 homolog, U6 small nuclear RNA and mRNA degradation associated)
- LYRM4 (LYR motif containing 4)
- MAGED4 (MAGE family member D4)
- MAGED4B (MAGE family member D4B)
- MEST (mesoderm specific transcript)
- MEX3A (mex-3 RNA binding family member A)
- MFAP2 (microfibril associated protein 2)
- MSANTD3-TMEFF1 (MSANTD3-TMEFF1 readthrough)
- MSI1 (musashi RNA binding protein 1)
- NTN3 (netrin 3)
- NXF2 (nuclear RNA export factor 2)
- NXF2B (nuclear RNA export factor 2B)
- NXF5 (nuclear RNA export factor 5)
- OST4 (oligosaccharyltransferase complex subunit 4, non-catalytic)
- POLR2I (RNA polymerase II subunit I)
- POLR2J (RNA polymerase II subunit J)
- PRR3 (proline rich 3)
- PRTFDC1 (phosphoribosyl transferase domain containing 1)
- PSRC1 (proline and serine rich coiled-coil 1)
- PTBP2 (polypyrimidine tract binding protein 2)
- PTMS (parathymosin)
- PTRHD1 (peptidyl-tRNA hydrolase domain containing 1)
- RCOR2 (REST corepressor 2)
- RNF5 (ring finger protein 5)
- RPL37A (ribosomal protein L37a)
- RPS10 (ribosomal protein S10)
- RPS10-NUDT3 (RPS10-NUDT3 readthrough)
- RPS27A (ribosomal protein S27a)
- SALL3 (spalt like transcription factor 3)
- SBK1 (SH3 domain binding kinase 1)
- SCNM1 (sodium channel modifier 1)
- SMARCD1 (SWI/SNF related BAF chromatin remodeling complex subunit D1)
- SNRPE (small nuclear ribonucleoprotein polypeptide E)
- SOX11 (SRY-box transcription factor 11)
- SOX12 (SRY-box transcription factor 12)
- SPACDR (sperm acrosome developmental regulator)
- SPSB4 (splA/ryanodine receptor domain and SOCS box containing 4)
- SRSF12 (serine and arginine rich splicing factor 12)
- SVBP (small vasohibin binding protein)
- SYNGAP1 (synaptic Ras GTPase activating protein 1)
- TBCB (tubulin folding cofactor B)
- TCEA2 (transcription elongation factor A2)
- TCF7L1 (transcription factor 7 like 1)
- THAP8 (THAP domain containing 8)
- TIGD1 (tigger transposable element derived 1)
- TMEFF1 (transmembrane protein with EGF like and two follistatin like domains 1)
- TRIM46 (tripartite motif containing 46)
- TRO (trophinin)
- TUBA1A (tubulin alpha 1a)
- TUBB2B (tubulin beta 2B class IIb)
- UBE2E3 (ubiquitin conjugating enzyme E2 E3)
- VANGL2 (VANGL planar cell polarity protein 2)
- VAX2 (ventral anterior homeobox 2)
- VPS37D (VPS37D subunit of ESCRT-I)
- VPS72 (vacuolar protein sorting 72 homolog)
- WASF1 (WASP family member 1)
- ZBTB12 (zinc finger and BTB domain containing 12)
- ZC4H2 (zinc finger C4H2-type containing)
- ZIC1 (Zic family zinc finger 1)
- ZNF358 (zinc finger protein 358)
- ZNF362 (zinc finger protein 362)
- ZNF414 (zinc finger protein 414)
- ZNF48 (zinc finger protein 48)
- ZNF512 (zinc finger protein 512)
- ZNF579 (zinc finger protein 579)
- ZNF580 (zinc finger protein 580)
- ZNF738 (zinc finger protein 738)
- ZNF853 (zinc finger protein 853)
